GO term: chorismate metabolic process
Species: Arabidopsis thaliana
Database: Gene Ontology annotations
Description: The chemical reactions and pathways involving chorismate, the anion of (3R-trans)-3-((1-carboxyethenyl)oxy)-4-hydroxy-1,5-cyclohexadiene-1-carboxylic acid.
Identifier: GO:0046417
Synonyms: chorismate metabolism
Parent terms: is a dicarboxylic acid metabolic process
Child terms with annotated genes: chorismate biosynthetic process (10)
Aspect: biological process
Evidence codes: IDA direct assay; IEA electronic annotation

Genes annotated directly (5):
- AT1G23160 (Auxin-responsive GH3 family protein): involved in, IDA PMID:31575658
- CM1 (chorismate mutase 1): involved in, IEA
- CM2 (chorismate mutase 2): involved in, IEA
- CM3 (chorismate mutase 3): involved in, IEA
- emb1997 (para-aminobenzoate (PABA) synthase family protein): acts upstream of or within, IDA PMID:20851095

Further genes annotated to more specific terms (10):
AT1G22410, AT1G48860, AT2G45300, AT5G66120, DHS1, DHS2, EMB1144, MEE32, SK1, SK2
